# cellular response to lipoprotein particle stimulus

Organism: Rattus norvegicus
Source: Gene Ontology annotations
Aspect: biological process
Evidence codes: IEA electronic annotation; IEP expression pattern; ISO sequence orthology

Any process that results in a change in state or activity of a cell (in terms of movement, secretion, enzyme production, gene expression, etc.) as a result of a lipoprotein particle stimulus.

Genes annotated directly (2):
- Ccl2 (C-C motif chemokine ligand 2): involved in, IEP PMID:11473635
- Trem2 (triggering receptor expressed on myeloid cells 2): involved in, IEA; ISO

Genes annotated directly: involved in, ISO (4):
Apoa2, Apoe, Apoa1, Apob

Further genes annotated to more specific terms (47):
Abcg1, Abcg4, Adam17, Adtrp, Akt1, App, Casr, Ccl5, Cd36, Cd36l1, Cd68, Cd81, Cd9, Cdh13, Ces1d, F3, Fcer1g, Fgf21, Hmgcs1, Itgb1, Itgb2, Ldlr, LOC134486712, Lpl, Mfn2,
Mia3, Mir135a2, Mir146a, Mir20a, Mir92a1, Mir92a2, Mmp9, Myd88, Nos3, Npc1, Pparg, Rxra, Scarb1, Serpine1, Smpd3, Socs5, Srebf2, Syk, Tgfb1, Ticam1, Tlr4, Tlr6

Identifier: GO:0071402
Parent terms: is a cellular response to stimulus
Child terms with annotated genes: lipoprotein particle mediated signaling (7); cellular response to high density lipoprotein particle stimulus (7); cellular response to low-density lipoprotein particle stimulus (43)
